Transcription factor: Esr1 (estrogen receptor 1 (alpha)) (part 3 of 6)
Species: Mus musculus
Database: UniBind robust binding sites
Method: ChIP-seq peaks with a well-placed motif match, within 1000 bases of a transcription start site; from most of the collection's experiments

Genes with a site, most supported first, continued:
Fus, Zfp696, Rgs10, Mcmbp, Wdr11, Plekha1, ENSMUSG00000086108, 2310057M21Rik, Ikzf5, Bub3, Oat, Fam53b, Eef1akmt2, Abraxas2, Dock1, Glrx3, Mtg1, Or13s1-ps1, Taldo1, Chid1, Tollip, Dusp8, ENSMUSG00000109958, Ascl2, Cars1,
ENSMUSG00000086828, LTO1, Gm7461, Gm6410, Abhd13, Irs2, Col4a1, Col4a2, Cars2, Ing1, Arhgef7, Lamp1, ENSMUSG00000107742, ENSMUSG00000110278, Coprs, Arhgef10, Agpat5, Gm10060, Gins4, Gm45412, Mir8108, Nsd3, Gm17484, Hgsnat, Rnf170,
Hook3, Gm45692, Thap1, ENSMUSG00000109603, Plpbp, ENSMUSG00000091154, Pofut3, Pcm1, Fat1, ENSMUSG00000110409, Cyp4v3, Lrp2bp, Ankrd37, Ing2, ENSMUSG00000074357, Sap30, Galnt7, ENSMUSG00000110289, Mfap3l, ENSMUSG00000109930, Psd3, Zfp866, Atp13a1, Ndufa13, Tssk6,
Yjefn3, Sugp1, Mau2, Tm6sf2, Slc25a42, Armc6, Sugp2, Cope, Ddx49, Crtc1, Isyna1, Mast3, Ccdc124, Rpl18a, Myo9b, Zfp617, Slc35e1, ENSMUSG00000097000, Tom1, Gm45822, Arhgap10, ENSMUSG00000097882, Slc10a7, Rbmxl1, Lsm6,
Mmaa, ENSMUSG00000097174, Otud4, Scoc, Ddx39a, Rfx1, C330011M18Rik, Mir24-2, Gm26532, Mir3074-2, Ier2, Tnpo2, Mylk3, Itfg1, Phkb, Lonp2, Siah1a, ENSMUSG00000074178, Tent4b, Gm6658, Aktip, Amfr, Nudt21, Ogfod1, Nup93,
Nlrc5, Psme3ip1, Rspry1, Ciapin1, Coq9, Ccdc102a, Slc38a7, Atp6v0d1, ENSMUSG00000104168, Cenpt, Tango6, Txnl4b, Dhx38, Dhodh, Fcsk, Ddx19a, Ddx19b, Bcar1, Tmem170, Mon1b, Maf, 1700030J22Rik, Gcsh, Cmip, ENSMUSG00000110459,
Meak7, 6430548M08Rik, Mthfsd, Ca5a, Snai3, Rnf166, Ctu2, Aprt, Trappc2l, Galns, Ankrd11, 2810013P06Rik, Rpl13, ENSMUSG00000064450, Dpep1, 4732419C18Rik, Gm45866, Ccsap, Taf5l, Galnt2, Fsaf1, Gnpat, Ntpcr, Coa6, Tomm20,
Dync2h1, Tmem123, Cep126, Trpc6, 1700019J19Rik, Smco4, Zfp266, Zfp846, Fbxl12os, Gm48069, Olfm2, S1pr2, Icam5, Fdx2, Gm49373, Qtrt1, Gm16853, Tmed1, Yipf2, Timm29, Dock6, Rab3d, Ccdc159, Tmem205, Prkcsh,
Odad3, Zfp809, Bmper, Dpy19l1, Gm47772, Herpud2, Gm29642, Ntm, ENSMUSG00000111673, ENSMUSG00000111771, Arhgap32, Cdon, Pate1, Chek1, Stt3a, Gm26787, Siae, Spa17, Gramd1b, Thy1, Hmbs, Slc37a4, Ddx6, Arcn1, Fxyd2,
Ncam1, 2010007H06Rik, Pou2af3, Ddx10, Npat, Atm, Acat1, Cul5, Gm16124, Nrg4, Scaper, Gm7435, Pstpip1, Gm47175, Lingo1, Imp3, Sin3a, Prmt2ip, Cox5a, Nptn, Adpgk, Parp6, Myo9a, Senp8, ENSMUSG00000052143,
Pias1, 2300009A05Rik, Gm16759, Gm2553, Smad6, Lctl, Dis3l, Ints14, Igdcc4, Rbpms2, Trip4, Dapk2, Herc1, Aph1c, Gm17098, Rps27l, Ice2, Bnip2, Mindy2, Adam10, Aldh1a2, Gm37137, Nedd4, Bcl2l10, Gsta4,
Cox7a2, Myo6, Sh3bgrl2, Snx14, Plscr2, Dipk2a, Trpc1, Gm37113, Dbr1, Msl2, Gm28979, Dnajc13, Aste1, Nek11, Alas1, Gm33564, Dusp7, Acy1, Parp3, Rbm15b, Manf, ENSMUSG00000090207, Mapkapk3, Cish, Gm17040,
Rbm5, Mst1r, Inka1, Rhoa, Tcta, Usp4, Qars1, Qrich1, Slc25a20, Shisa5, Ccdc51, Tma7, Cspg5, Myl3, Mlh1, Epm2aip1, Cmtm8, Azi2, Itga9, Gorasp1, Ttc21a, ENSMUSG00000111639, Snrk, Ano10, Gm47129,
Tcaim, Zkscan7, Tmem42, Gm9856, Gm49323, Ppp2r3d, Usp27x, Gm14379, Hdac6, Xk, Gm14493, 1810030O07Rik, 5730405O15Rik, Usp9x, Cask, Uxt, ENSMUSG00000080942, Rap2c, Mmgt1, Mtmr1, F8a, Haus7, Slc6a8, Idh3g, Ssr4,
Naa10, Rpl10, Fam50a, Gm14715, Klhl15, Gdpd2, Snx12, Zmym3, Phka1, Jpx, ENSMUSG00000099189, Ftx, Cstf2, Gla, Hnrnph2, Morf4l2, Slc25a53, Alg13, Vcf2, Sat1, Syap1, Gemin8, Ofd1, Trappc2, Tceanc,
Msl3, Rrs1, Vcpip1, Gm39590, Snhg6, Arfgef1, Slco5a1, Tram1, Eloc, D030040B21Rik, Jph1, Efhc1, Tmem14a, Ogfrl1, Prim2, 1700001G17Rik, Dst, Bend6, Fam168b, Plekhb2, Uggt1, Ankrd39, Sema4c, ENSMUSG00000077939, Zap70,
Tmem131, Inpp4a, ENSMUSG00000102231, Tsga10, Gm26805, Eif5b, Txndc9, Gm16152, Rnf149, 1700066B17Rik, Tex30, Col5a2, Slc40a1, Gm31812, Osgepl1, Stk17b, Plcl1, 1700066M21Rik, 4930558J18Rik, Spats2l, Kctd18, Sgo2a, Orc2, Gm15834, Ndufb3,
Hycc2, Gm20257, Gm29016, Fzd7, Gm28411, Nop58, Abi2, Pard3b, Rpl37a, Rufy4, Arpc2, Ctdsp1, Ttll4, Zfand2b, Ankzf1, Atg9a, Glb1l, Stk16, Tuba4a, Obsl1, ENSMUSG00000104497, A630001G21Rik, Itm2c, Gigyf2, Atg16l1,
Gm19582, Ugt1a6a, Gm36970, Rab17, Gm28199, Ramp1, Ift54, Gm37600, Gm29099, Mterf4, Gm28535, Septin2, Sept2, Fam174a, Tfcp2l1, Ralb, ENSMUSG00000101386, Insig2, Actr3, Gm38248, Pfkfb2, Gm29427, Pm20d1, Elk4, Rbbp5,
6030442K20Rik, Sox13, Optc, Adipor1, Gm26642, Timm17a, Gpr25, Gm26781, 2310009B15Rik, Gm18553, Glrx2, Rnf2, Niban1, Tsen15, Rgl1, Gm29529, Glul, Teddm2, Mir8114, Gm9530, Gm37622, Gm5532, Cep350, ENSMUSG00000102833, Soat1,
Abl2, Angptl1, Gm28693, Mrps14, Rc3h1, Cenpl, Dars2, Dnm3, ENSMUSG00000066752, Gorab, Kifap3, Gm37184, Sft2d2, Mpzl1, Rcsd1, Pou2f1, Gm26665, Fam78b, Gm16701, Gm37982, Aldh9a1, Nos1ap, ENSMUSG00000099119, Mpz, Sdhc,
Apoa2, B4galt3, Ufc1, Dcaf8, Sdccag8, Cep170, ENSMUSG00000073486, Wdr26, ENSMUSG00000102234, Mtarc2, C130074G19Rik, Iars2, Gm37785, Bpnt1, Gm26169, Esrrg, Kcnk2, Batf3, Gm37168, Hhat, Irf6, Plekhg1, Esr1, Mtrf1l, B430219N15Rik,
Gm48759, B230208H11Rik, Ltv1, Adat2, Pex3, Gm48843, Gm48483, Tnfaip3, Pex7, Mtfr2, Ahi1, Tbpl1, LOC139637970, Rps12, Gm23130, Hddc2, Rwdd1, Gm48045, Tube1, Fam229b, Fyn, Gm16364, Amd1, Zbtb24, Mical1,
Ostm1, Prdm1, Hace1, Gopc, Fam184a, Tbc1d32, ENSMUSG00000112327, P4ha1, ENSMUSG00000071280, Micu1, Anapc16, Ascc1, Rufy2, Herc4, ENSMUSG00000045391, Sirt1, ENSMUSG00000112267, 1110002J07Rik, Egr2, Ank3, Mrln, Slc16a9, ENSMUSG00000037747, Ube2d1, Ipmk,
Specc1l, Gucd1, Lrrc75b, Smarcb1, Chchd10, ENSMUSG00000082234, Dip2a, Slc19a1, Slx9, 1700009J07Rik, Gatd3a, Madcam1, Tpgs1, Cdc34, Rnf126, Polr2e, Gamt, Mir6911, Rps15, Apc2, Mex3d, Ap3d1, Sf3a2, Plekhj1, Lmnb2,
Sgta, Dapk3, Hmg20b, Mfsd12, Smim44, Smim24, Ncln, Gna11, BC025920, Chst11, ENSMUSG00000112084, Nopchap1, Washc4, Fhl4, Tmem263, Pwp1, Prdm4, Fbxo7, ENSMUSG00000097692, Ttc41, Nup37, Parpbp, Dram1, Sycp3, Ano4,
Cep83, Cep83os, Gm48882, Gm48507, Gm37631, Poc1b, Gm48768, Gm34574, Gm34921, Gm15666, Zdhhc17, Nap1l1, Atxn7l3b, ENSMUSG00000097185, Thap2, Zfc3h1, Lgr5, Rab3ip, ENSMUSG00000112627, Frs2, Nup107, Rap1b, Gm37852, Dyrk2, Gm48591,
Tbk1, Ppm1h, Mir8104, Ctdsp2, Os9, B4galnt1, Arhgef25, Ddit3, ENSMUSG00000092384, LOC139637967, ENSMUSG00000098057, Gm48815, Rdh1, Rdh16f1, Snord59a, Myl6, Myl6b, Rpl41, Dnajc14, Cd63, Drg1, Limk2, Morc2a, Tug1, Pes1,
Sf3a1, Ccdc157, Mtmr3, Ascc2, Ewsr1, Rhbdd3, Pold2, Ykt6, H2az2, Tbrg4, Zpbp, Plek, Cnrip1, Meis1, Lgalsl, Gm12037, Vps54, Ehbp1, Cct4, Xpo1, Fancl, Ccdc88a, Sptbn1, Mpg, Stk10,
Slit3, Rars1, Ccnjl, Ttc1, Adra1b, Clint1, Nipal4, Trim41, Gfpt2, Rnf130, Mrnip, Mgat4b, Hnrnph1, Prop1, Zfp354a, Phykpl, N4bp3, D930048N14Rik, Trappc2b, Xtbd1, Cdkl3, Hspa4, Aff4, Shroom1, Gm74490,
Rad50, Irf1, Slc22a5, ENSMUSG00000081098, Rapgef6, Hint1, Gpx3, Tnip1, Gm2a, Slc36a1, Atox1, Mfap3, Fam114a2, Galnt10, 2010001A14Rik, Faxdc2, 2810021J22Rik, Zfp39, ENSMUSG00000086063, Trim17, H2ac25, H2bc26, ENSMUSG00000106175, Mrpl55, 2610507I01Rik,
ENSMUSG00000072898, Snap47, Jmjd4, Zkscan17, 4933439C10Rik, Rasd1, 4930412M03Rik, Mief2, Mir5100, Top3a, Smcr8, Shmt1, Natd1, B9d1, ENSMUSG00000060808, Epn2, Sack1g, Snord49b, Snord49a, 2410006H16Rik, Lrrc75a, Mmgt2, Trim16, Tvp23b, Elac2,
Zkscan6, Rpl26, Slc25a35, Rangrf, Tmem107, Vamp2, Per1, Kcnab3os, Cyb5d1, Naa38, Trp53, Zbtb4, 2810408A11Rik, Neurl4, Gps2, Eif5a, Phf23, Bacc1, Pelp1, Med11, Mink1, Slc25a11, Rnf167, Spag7, Zfp3,
Rpain, Nup88, C1qbp, Derl2, Mis12, Smtnl2, Mybbp1a, Ncbp3, Haspin, Tax1bp3, Emc6, Ccdc92b, ENSMUSG00000093164, Pafah1b1, Sgsm2, Tsr1, Srr, Smg6, Ovca2, Dph1, Inpp5k, Glod4, Mrm3, Nxn, Abr,
Blmh, Nsrp1, Mir423, Coro6, Supt6, Sdf2, Unc119, Nlk, ENSMUSG00000085941, Nf1, Adap2, Rhot1, Rhbdl3, Cct6b, Zfp830, Pex12, Synrg, Aatf, Dhrs11, 4930502E09Rik, Znhit3, Appbp2, Appbp2os, Bcas3os1, Bcas3os2,
Rad51c, Tex14, ENSMUSG00000098943, ENSMUSG00000105025, Mtmr4, Lpo, Dynll2, Srsf1, Gm11508, Vezf1, Mrps23, Akap1, Trim25, Spag9, Chad, Xylt2, Gm11542, Col1a1, ENSMUSG00000089404, Pdk2, Kat7, ENSMUSG00000085578, 4833417C18Rik, Snx11, Cbx1,
Copz2, Mir152, Cdk5rap3, D030028A08Rik, Gm11611, Pcgf2, Cacnb1, Gm11629, Fbxl20, Cdk12, Erbb2, Hap1, Fkbp10, P3h4, Rab5c, Cavin1, Psmc3ip, Retreg3, Tubg1, Ramp2, Vps25, Psme3, G6pc1, Gm52986, Ifi35,
Dhx8, Hdac5, Mir8101, Rundc3a, Grn, Ccdc43, Plcd3, Acbd4, Hexim1, Map3k14, ENSMUSG00000078635, Arhgap27, Nsf, Mapt, Mrc2, Tanc2, Cyb561, Gm9910, Snord104, Gm22711, ENSMUSG00000105884, Bptf, Helz, ENSMUSG00000059706, Rgs9,
Wipi1, ENSMUSG00000087259, Mtnap1, Vcf1, Gprc5c, Jpt1, Tsen54, Caskin2, Myo15b, H3f3b, Wbp2, Trim47, Trim65, Mrpl38, Fbf1, Srp68, Exoc7, Snord1a, Snord1b, Sec14l1, Gm34418, Syngr2, Gm20708, Birc5, Socs3,
Pgs1, Timp2, Engase, Cbx4, Rptor, Cep131, Fscn2, Oxld1, Ccdc137, Mcrip1, ENSMUSG00000053613, Gm11773, Wdr45b, Tbcd, Itsn2, Gm3625, Pfn4, Fam228b, Klhl29, Gm48076, Rhob, Pum2, Sdc1, ENSMUSG00000096940, Msgn1,
Smc6, Gen1, Pdia6, Hpcal1, ENSMUSG00000069755, 3110053B16Rik, Iah1, Taf1b, ENSMUSG00000113669, Cmpk2, Rnaseh1, Tmem18, Gm29541, Prkar2b, Ccdc71l, F730043M19Rik, Twist1, Crppa, ENSMUSG00000091007, Dock4, Immp2l, Dnajb9, Mir5627, Ap4s1, Heatr5a,
Gm47431, Gm47552, Ppp2r3c, Prorp, Mbip, Mipol1, Prps1l3, Prpf39, Rps29, ENSMUSG00000099021, ENSMUSG00000105788, ENSMUSG00000106279, 9330151L19Rik, Gm49383, Pole2, Gm47545, Sav1, Nin, 3110056K07Rik, Timm9, 2700049A03Rik, Pcnx4, Dhrs7, Trmt5, Slc38a6,
D830013O20Rik, Cdc50b, Gm8075, Sgpp1, Zbtb1, Zbtb25, Fut8, ENSMUSG00000112150, Atp6v1d, Eif2s1, 9230116L04Rik, Rdh11, Zfp36l1, Gm30025, Erh, Slc39a9, S2bpcox16, Synj2bp, Gm17191, ENSMUSG00000091947, Med6, Gm48242, Dpf3, Numb, Riox1,
Gm26571, ENSMUSG00000113776, Rnf113a2, Aldh6a1, Lin52, Gm48709, Dlst, Acyp1, Tmed10, Gm47819, Fos, Ttll5, Erg28, Tmed8, Samd15, Snw1, Adck1, Gm5655, Gm47688, Flrt2, Eml5, Tdp1, Psmc1, Gm10433, Gm48296,
Calm1, Ttc7b, Rps6ka5, Ccdc88c, Cpsf2, Ndufb1, Lgmn, Itpk1, Ifi27, Serpina11, Dicer1, Atg2b, Papola, Setd3, Eml1, Wars1, Wdr25, Mir1247, Dio3os, Dio3, Zfp839, Tnfaip2, Coa8, Bag5, Klc1,
5033406O09Rik, Kif26a, Clba1, Mta1, Crip2, Esyt2, Itgb8, Net1, ENSMUSG00000053499, Gm35413, Pitrm1, Larp4b, Gm47323, Mtr, Actn2, Nid1, Psma2, Mrpl32, AW209491, Rala, ENSMUSG00000113528, Yae1d1, Gm48778, Zkscan3, Pgbd1,
ENSMUSG00000085788, ENSMUSG00000082396, Zkscan8, Pom121l2, H2ac12, Zfp322a, Abt1, ENSMUSG00000104750, H1f4, E2f3, Wrnip1, Serpinb1a, Serpinb6a, Psmg4, ENSMUSG00000088573, Fam50b, Prpf4b, ENSMUSG00000113170, Gm48703, Gm29458, Rreb1, Ssr1, Riok1, Cage1, Dsp,
ENSMUSG00000103789, ENSMUSG00000114525, Bloc1s5, Gm47400, Eef1e1, Gm26877, Tmem170b, Jarid2, Rbm24, 4930471G24Rik, Gm36346, A330033J07Rik, Zfp169, ENSMUSG00000053181, Gm37238, Ptpdc1, Bicd2, Nfil3, Ror2, Sptlc1, Simc1, Higd2a, Nop16, Faf2, Uimc1,
Grk6, Pdlim7, Fam193b, Tmed9, Caml, Cxcl14, Hnrnpk, Rmi1, Ntrk2, Gm47360, Tut7, ENSMUSG00000114354, Gm47603, Habp4, Prxl2c, Cdk20, ENSMUSG00000113696, Zfp712, ENSMUSG00000114516, Zfp595, Gm17039, Gm28044, Zfp953, Zfp58, Zfp87,
Gm26965, Zfp748, 9430065F17Rik, Srd5a1, Nsun2, Slc12a7, Cep72, Exoc3, Gpr150, Arsk, Skic3, Arb2a, Nr2f1os, Cox7c, Gm37054, Zcchc9, Cmya5, Jmy, Lhfpl2, Scamp1, Ap3b1, Gm9776, Pde8b, Polk, Enc1,
Arhgef28, Ptcd2, Mrps27, Map1b, Gm26559, Mccc2, 4933416M06Rik, Mast4, ENSMUSG00000042590, Dimt1, Zswim6, Ercc8, Ndufaf2, Mir1904, Gm15324, Ankrd55, Plpp1, Fgf10, ENSMUSG00000086709, Nnt, ENSMUSG00000116207, 1700074H08Rik, Kctd6, Psmd6, Slc4a7,
Thrb, Nid2, Dnajc9, Anxa7, Usp54, ENSMUSG00000099966, Pofut4, Zswim8, Camk2g, Gm30108, Dusp13b, ENSMUSG00000084940, ENSMUSG00000114288, Duxbl1, Arf4, ENSMUSG00000090861, Gm48004, Cacna2d3, Selenok, Dcp1a, Tkt, Ercc6, Gm49024, Sftpd, ENSMUSG00000115275,
Fermt2, Ddhd1, Mir5131, Gm15222, Cdkn3, Gm48933, Gch1, Wdhd1, Socs4, Gm49150, Dlgap5, Fbxo34, Osgep, Apex1, Gm43766, Traj53, Traj55, Traj54, Dad1, Mrpl52, Haus4, 1700123O20Rik, Slc7a8, Efs, Myh7,
Dhrs4, Carmil3, Dcaf11, ENSMUSG00000053588, Psme1, Rnf31, Psme2, Tm9sf1, Gm49747, Rabggta, Sdr39u1, Cpap, Eef1akmt1, 1700039M10Rik, Xpo4, Rcbtb1, Amer2, Arl11, Spryd7, Gata4, Pinx1, Extl3, Ephx2, Nefm, Chmp7,
Rhobtb2, Bin3, 9930012K11Rik, Slc39a14, Med4, Lrch1, Slc25a30, Tpt1, Gm4285, Gpalpp1, Nufip1, 1700108F19Rik, Dgkh, Uchl3, Mir5130, Kctd12, Gm34643, Mycbp2, Ndfip2, Dnajc3, Uggt2, Gm16835, ENSMUSG00000115835, Ipo5, Gm49031,
Ubac2, ENSMUSG00000102112, Selenop, Oxct1, ENSMUSG00000087221, Rpl37, Prkaa1, Ttc33, ENSMUSG00000087532, Ptger4, Gm16311, C9, Wdr70, Cplane1, Brix1, Rad1, Npr3, Gm5144, Myo10, Mir7212, Ank, Otulinl, Gm49091, Matn2, Stk3,
Ncald, Rrm2b, ENSMUSG00000115249, Gm49438, Emc2, Gm10373, Rad21, Tnfrsf11b, Ccn3, ENSMUSG00000114969, ENSMUSG00000047807, 9130401M01Rik, Zhx1, Gm29394, Fam91a1, Mtss1, Trib1, Ccn4, Ndrg1, Peg13, Trappc9, Ago2, Gm17189, Ly6g2, Gm3454,
Mafa, Eef1d, Zfp707, ENSMUSG00000116120, Ccdc166, Sack1h, Puf60, Nrbp2, Mroh1, Zftraf1, Gpt, Lrrc14, Recql4, C030006K11Rik, 1110038F14Rik, Mb, Apol6, ENSMUSG00000116413, Tst, Gcat, Csnk1e, Kdelr3, Gm16575, Sun2, Gm16576,
Cbx7, Tnrc6b, Adsl, Mrtfa, 4930483J18Rik, Slc25a17, Rangap1, Tob2, Gm49476, Shisa8, Gm49419, Serhl, Ttll12, Mpped1, Arhgap8, Gm20556, 5031439G07Rik, Tbc1d22a, ENSMUSG00000093394, Selenoo, Mapk12, Miox, Chkb, ENSMUSG00000079242, Gm44502,
Alg10, Mir7648, Lrrk2, Zcrb1, Pphln1, Twf1, Rpap3, Cacnb3, Ddx23, Rnd1, Arf3, Gm49437, ENSMUSG00000116506, Tuba1b, ENSMUSG00000116223, 4930578M01Rik, Spats2, 1700120C14Rik, Smarcd1, Gm49494, Dip2b, Dazap2, ENSMUSG00000097093, Cela1, Slc4a8,
Fignl2, Tamalin, A330009N23Rik, Krt7, Gm671, Krt83, ENSMUSG00000105236, Igfbp6, Rarg, Aaas, Gm36246, Prr13, ENSMUSG00000052414, Atf7, Gm10830, ENSMUSG00000101356, Zfp174, Gm20695, ENSMUSG00000005983, Ift38, ENSMUSG00000103481, Crebbp, Gm15835, Ubald1, Nagpa,
Eef2kmt, Mettl22, ENSMUSG00000087982, Emp2, Rmi2, Rsl1d1, 2610020C07Rik, Gm9961, Rrn3, Nde1, Snai2, Gm49536, Spidr, Dnm1l, Mapk1, Ypel1, Ccdc116, Ydjc, Ube2l3, Tmem191, Crkl, Klhl22, Dgcr2, Gm20518, AA914427,
Slc25a1, Dgcr6, Gm49601, Hira, Mrpl40, Gm15799, A930003A15Rik, ENSMUSG00000099233, Gm49598, Psmd2, Eif4g1, Chrd, Ephb3, Magef1, 2510009E07Rik, Dnajb11, Tbccd1, Gm4524, Cldn1, Mb21d2, Atp13a4, Opa1, Hes1, Fam43a, Ppp1r2,
ENSMUSG00000116617, Dlg1, Pigz, Gm49731, Pak2, Pigx, Cep19, Iqcg, Rpl35a, 1700007L15Rik, Pdia5, Wdr5b, Gsk3b, Cox17, ENSMUSG00000095464, Popdc2, Adprh, ENSMUSG00000097576, Poglut1, Arhgap31, Usf3, Boc, Mir3081, Atg3, Slc35a5,
Plcxd2, Nectin3, Bbx, G730013B05Rik, Gm29686, Nxpe3, Cep97, Trmt10c, Tmem45a, Gm15839, Gm49579, Filip1l, Col8a1, St3gal6, Arl6, Zfp654, Cggbp1, Robo2, Hspa13, ENSMUSG00000102344, ENSMUSG00000102562, Gm32624, Rwdd2b, Eva1c, Gm49727,
Il10rb, ENSMUSG00000116964, Runx1, Chaf1b, Dyrk1a, Ets2, Psmg1, Get1, Mx2, Prdm15, C2cd2, ENSMUSG00000116838, Dynlt1b, Ezr, Map3k4, 4732491K20Rik, Igf2r, ENSMUSG00000089525, Dll1, Zfp53, Gm7072, Pkmyt1, Kremen2, Pdpk1, Tedc2,
Traf7, Snord60, Rab26os, Rps2, ENSMUSG00000090101, Snora64, Spsb3, Nubp2, Mrps34, Eme2, Ube2i, Sox8, Cerox1, Lmf1, Fbxl16, Wdr24, Axin1, Neurl1b, Bnip1, Zbtb9, Gm50253, Uqcc2, Hmga1, Gm49774, Smim29,
ENSMUSG00000116884, ENSMUSG00000087387, Gm49804, Snrpc, ENSMUSG00000002250, Fance, Rpl10a, Gm49889, Kctd20, ENSMUSG00000117080, Stk38, ENSMUSG00000117007, Trp53cor1, ENSMUSG00000117575, Tbc1d22b, Tmem217, Tmem217b, Gm28052, Gm22327, Gm50018, Slc37a1, Gm38099, Gm50455, U2af1, Gm50225,
Rrp1b, Zfp811, Gm26693, Marchf2, Angptl4, Kifc1, Rps18, Vps52, H2-K1, Brd2, Gm20496, Rnf5, Ppt2, Gm20460, C2, Neu1, Hspa1l, Hspa1a, Lsm2, ENSMUSG00000073415, Vars1, Clic1, Ly6g6e, Csnk2b, Gpank1,
Prrc2a, Gm17705, Aif1, Ddx39b, H2-D1, H2-Q4, ENSMUSG00000079505, Vars2, Nrm, Atat1, H2-T22, Gm6034, 2410017I17Rik, H2-T7, Trim39, Trim26, Trim15, Or2i1, Slc25a27, Cyp39a1, Supt3, Nfkbie, Polr1c, Yipf3, Lrrc73,
Bicral, Tbcc, Trerf1, Taf8, Tfeb, Daam2, Rftn1, Tbc1d5, Plin5, Tnfaip8l1, Dpp9, Fem1a, Uhrf1, Ptprs, Micos13, Rpl36, Lonp1, Ranbp3, Ndufa11, Vmac, Nrtn, Rfx2, Clpp, Khsrp, Fbxl17,
ENSMUSG00000080455, Tmem232, Ppp4r1, Ptprm, Gm36201, Dlgap1, Tgif1, Lpin2, Spdyaos, Ehd3, Dpy30, Spast, Prkd3, Cyp1b1, Galm, Mta3, Haao, Thada, Dync2li1, Gm49969, Prepl, Camkmt, Gm30117, Epas1, Pigf,
Cript, Socs5, Epcam, Msh6, Cul2, Map3k8, 4833419F23Rik, ENSMUSG00000103138, Arhgap12, Mir1893, Gm28529, Gm18763, Gm7523, Fzd8, Esco1, Snrpd1, Gm50069, Lama3, ENSMUSG00000117573, Cabyr, Aqp4, Trappc8, Rnf125, Rnf138, Ino80c,
Slc39a6, Elp2, Mocos, Ammecr1l, Polr2d, Gm26533, Wdr33, Iws1, Ercc3, Bin1, Stard4, Epb41l4aos, Gm23639, Etf1, Matr3, Paip2, Gm50163, Slc23a1, Prob1, Cxxc5, Gm41693, ENSMUSG00000118358, Eif4ebp3, Tmco6, Diaph1,
Hdac3, Rell2, Mir6981, Pcdh1, ENSMUSG00000083766, Gm15336, Nr3c1, ENSMUSG00000118117, Yipf5, Lars1, Dpysl3, Trim36, ENSMUSG00000103616, Ap3s1, Atg12, Gm50366, Gramd2b, C330018D20Rik, Iigp1c, Dctn4, Tcof1, ENSMUSG00000097324, Ablim3, Sh3tc2, Fbxo38,
Spink10, Gm50352, Chmp1b, Gm50169, Tubb6, Spire1, Psmg2, Cep76, Seh1l, Gm26910, ENSMUSG00000117891, Ccdc68, Poli, Mbd1, Myo5b, BC031181, Gm50313, Zbtb7c, Smad2, Ier3ip1, ENSMUSG00000117732, Setbp1, Gm50195, Adnp2, Kcng2,
Gm10524, 4930445N18Rik, Zfp516, Gm37216, ENSMUSG00000089744, Gm50369, Gm45871, Mrpl21, Ighmbp2, 1810055G02Rik, ENSMUSG00000082848, Gstp1, Aip, Tmem134, Coro1b, ENSMUSG00000097233, Rad9a, Gm30082, Clcf1, ENSMUSG00000117873, ENSMUSG00000093346, ENSMUSG00000117718, Ankrd13d, Gm54420, B4gat1,
Gm50388, Rin1, Yif1a, Pacs1, Sart1, ENSMUSG00000117959, Efemp2, Mus81, Gm50315, Scyl1, Gm37376, Cdca5, Zfpl1, Arl2, Gm50198, ENSMUSG00000052188, Rps6ka4, Prdx5, Vegfb, Nudt22, Trpt1, Stip1, Cox8a, Naa40, Rcor2,
Spindoc, ENSMUSG00000099923, Stx5a, Tex54, Nxf1, Ubxn1, Ints5, Eml3, Rom1, Asrgl1, ENSMUSG00000024658, Rab3il1, Fads1, ENSMUSG00000118330, Tmem216, Tmem132a, Osbp, Psat1, Cep78, C130060C02Rik, Gnaq, Rfk, Ostf1, Nmrk1, D030056L22Rik,
Rorb, Ptar1, Pabir1, Pum3, Cdc37l1, Ak3, Prkg1, ENSMUSG00000118168, Papss2, Pten, Rnls, ENSMUSG00000093373, Gm47735, Tnks2, Rbp4, Pdlim1, Tctn3, Zfp518a, Mir8092, 4933411K16Rik, Pi4k2a, Avpi1, Zfyve27, Pyroxd2, Entpd7,
Dnmbp, Cpn1, Fbxw4, Nolc1, Gbf1, Cuedc2, Arl3, Sfxn2, Nt5c2, Taf5, Gm19557, Slk, Smc3, Gm50402, Pdcd4, Zdhhc6, Vti1a, Ccdc186, Atrnl1, Eno4, Emx2, Emx2os, Nanos1, Zfp950, Rpp38,
Frmd4a, Upf2, Proser2, Taf3, ENSMUSG00000103570, Sfmbt2, Rbm17, Vim, Stam, Stamos, Bmi1, Msrb2, Etl4, Enkur, Thnsl1, Acbd5, Dph7, Pnpla7, Nrarp, Nelfb, Phpt1, Camsap1, Nacc2, Gpsm1, ENSMUSG00000086779,
Egfl7, Gm20532, Gm22879, Adamtsl2, Brd3, Gm25541, Gm13421, Col5a1, ENSMUSG00000085766, Olfm1, Ralgds, Tsc1, Ntng2, Slc27a4, Set, Pkn3, Zdhhc12, Lrrc8a, ENSMUSG00000100747, Phyhd1, Nup188, Dolk, Sh3glb2, Prrx2, Ass1,
Fubp3, Gm13427, LOC139307843, Mir3154, Mir199b, Ptges2, Lrsam1, Rpl12, Pbx3, Mapkap1, Gapvd1, Psmd5, Rab14, Gm35202, ENSMUSG00000108210, Psmb7, Scai, Kynu, Orc4, Mbd5, Epc2, Stam2, Gm25898, Acvr1, Gm13574,
Cd302, Grb14, Scn2a, Csrnp3, Abcb11, Dhrs9, Bbs5, Ppig, Ubr3, Dcaf17, Mettl8, Itga6, Pdk1, Wipf1, Atf2, Lnpk, ENSMUSG00000087205, Hoxd10, Hoxd1, Plekha3, Ube2e3, Itprid2, Dusp19, Zc3h15, ENSMUSG00000093115,
Ctnnd1, Ssrp1, P2rx3, Cnot12, Celf1, Cstpp1, F2, Arhgap1, Zfp408, Dgkz, Phf21a, Slc35c1, Ext2, Accs, Alkbh3os1, Iftap, Traf6, Gm13869, A930018P22Rik, Tcp11l1, Kif18a, Ccdc34, Emc4, Emc7, ENSMUSG00000085448,
Cdin1, Gm13977, Chst14, Rad51, Gm14137, Dnajc17, Zfyve19, Vps18, Mapkbp1, Gm28042, ENSMUSG00000087458, Jmjd7, Tmem87a, Ganc, Zfp106, Ppip5k1, Golm2, Gm14019, Eif3j1, ENSMUSG00000104603, Sord, Shf, Myef2, Bcl2l11, Mertk,
Gm14011, Snord57, Gm23650, Gm23187, Cpxm1, Mrps26, 4930473A02Rik, Ddrgk1, Hspa12b, Mavs, Prnp, Prn, Cds2, Gm14099, Gm22245, Fermt1, Tmx4, Gm14209, Ndufaf5, Esf1, Macrod2, Dstn, Rrbp1, Gm11687, Dtd1,
Xrn2, Nxt1, Entpd6, Ninl, H13, Mcts2, Tpx2, Pdrg1, Plagl2, 1700003F12Rik, Pxmp4, Rpl5-ps2, Dynlrb1, Eif6, Gm16098, Ergic3, 6430550D23Rik, Norad, Dlgap4, 4930405A21Rik, Rbl1, Manbal, Rprd1b, Ralgapb, Dhx35,
Mafb, Gm14221, Oser1, ENSMUSG00000099632, Fitm2, ENSMUSG00000053353, Serinc3, 0610039K10Rik, Tomm34, Gm11455, Gm14302, Gm20458, Pcif1, Zfp335, Zfp335os, Ncoa5, Elmo2, Ncoa3, Gm11464, Gm11468, ENSMUSG00000085129, Prex1, Stau1, Ddx27, Spata2,
ENSMUSG00000085914, Gm20431, Peds1, Gm14321, Adnp, Mocs3, Dpm1, ENSMUSG00000093752, Zfp217, Gcnt7, Tfap2c, Rbm38, Pck1, Npepl1, Nelfcd, Gm14325, Slco4a1, Mrgbp, Ogfr, Gid8, Dnajc5, Uckl1, Pcmtd2, Pkia, Impa1,
E2f5, Mtfr1, ENSMUSG00000048106, Hltf, Tbl1xr1, Gm43672, Ect2, 1700125G22Rik, Nceh1, Pld1, Gpr160, Zfp639, Actl6a, Acad9, Ankrd50, Slc25a31, Hspa4l, Plk4, 6430590A07Rik, Pcdh18, Gm37843, 4930577N17Rik, Rab33b, Gm38160, Setd7,
5031434O11Rik, Gm37170, Foxo1, Nhlrc3, Proser1, Exosc8, Alg5, Rfxap, Dclk1, Nbea, Commd2, Pfn2, Selenot, Arhgef26, Dhx36, Gmps, Rsrc1, Schip1, Trim59, Fnip2, 4930589L23Rik, Ppid, ENSMUSG00000102710, Mir7010, Lrat,
Rbm46os, Fgg, ENSMUSG00000102595, Mnd1, Fbxw7, Lrba, Gpatch4, Naxe, Cct3, Tsacc, Entrep3, ENSMUSG00000086718, Mtx1, Adam15, Gm15417, Rab13, Crtc2, Gatad2b, Ints3, Npr1, S100a6, ENSMUSG00000105819, ENSMUSG00000105476, Them4, Snx27,
Psmd4, Vps72, Gabpb2, Gm16740, Cdc42se1, Mllt11, Vps45, Gm43534, Pex11b, Gm42957, Gphr, Gja5, Acp6, Bcl9, Notch2, Zfp697, Man1a2, Trim45, Igsf3, Slc22a15, Vangl1, ENSMUSG00000089916, Sike1, Nras, Hipk1,
Lrig2, ENSMUSG00000105659, Inka2, Slc6a17, Gm12500, Gm12524, Cyb561d1, Sort1, Gm12523, ENSMUSG00000088185, Gpsm2, Stxbp3, Rnpc3, Sass6, Trmt13, Pde5a, Ank2, Egf, Ints12, Gstcd, Cenpe, Ube2d3, 4930539J05Rik, Slc39a8, H2az1,
ENSMUSG00000105676, Mir1956, Pdlim5, Znhit6, 2410004B18Rik, Ctbs, ENSMUSG00000048652, Ttll7, Fubp1, Usp33, Cryz, Tyw3, Lrrc40, Gm43362, Plag1, Chchd7, Bpnt2, Ubxn2b, Asph, ENSMUSG00000092724, Cfap418, ENSMUSG00000106355, Trp53inp1, Runx1t1, Otud6b,
Tmem64, Nbn, Osgin2, Cpne3, Ggh, ENSMUSG00000046219, Gm11906, ENSMUSG00000087049, Ankrd6, Rngtt, Gm11934, Rars2, Orc3, Smim8, Mob3b, Aco1, Tzmp1, Dnaja1, Mir207, Bag1, Chmp5, Dcaf12, Ubap1, Cntfr, Rpp25l,
Pigo, ENSMUSG00000096974, Cd72, Fam221b, Tmem8b, Hrct1, Or13c7d, Zcchc7, Frmpd1, Trmt10b, Shb, Anp32b, Tbc1d2, Anks6, Galnt12, Tgfbr1, Erp44, Invs, Tex10, Nipsnap3b, Fktn, Klf4, Txn1, Svep1, Zfp37,
Whrn, Megf9, Dmac1, Nfib, ENSMUSG00000094498, Gm13283, Gm13284, Tusc1, Mysm1, ENSMUSG00000086251, Jak1, Ttc4, Acot11, Tmem59, Tceanc2, Yipf1, Glis1, ENSMUSG00000092723, Slc1a7, Zyg11b, Faf1, Trabd2b, Atpaf1, Lrrc41, Uqcrh,
Rad54l, ENSMUSG00000028700, C530005A16Rik, Prdx1, Mutyh, Toe1, ENSMUSG00000086417, Hectd3, Kif2c, ENSMUSG00000096280, 1700012C08Rik, Tmem53, Armh1, Dph2, Ipo13, Kdm4a, Med8, Szt2, Ccdc30, Foxj3, Frg2f1, Gm45579, Exo5, Zmpste24, Rlf,
Heyl, ENSMUSG00000088067, Rspo1, Gm32371, Gnl2, Dnali1, Snip1, Mrps15, Map7d1, Trappc3, Adprs, Psmb2, Phc2, Zfp362, Ak2, Tmem234, Eif3i, Kpna6, Pef1, Fabp3, ENSMUSG00000073752, Gm12962, Ptpru, Srsf4, Ythdf2,
Phactr4, Sesn2, Gm12981, Atp5if1, Rpa2, Ppp1r8, Map3k6, Nudc, Nr0b2, Rps6ka1, Stmn1, ENSMUSG00000092812, Maco1, Lypla2, Zfp46, Hnrnpr, Otud3, Rcc2, Padi4, Padi1, Padi2, Crocc, Necap2, Szrd1, Gm13074,
Hspb7, Zbtb17, Spen, Fblim1, Ddi2, Lrrc38, Mfn2, Draxin, Srm, Pgd, Ube4b, Tmem201, Slc25a33, Rere, ENSMUSG00000085097, Per3, Plekhg5, Gpr153, Dffb, Cep104, Ttc34, Slc35e2, Cdk11b, Gm16023, Ssu72,
Tmem240, 1500002C15Rik, Vwa1, Dvl1, Ube2j2, Noc2l, Cdk6, Pex1, Rbm48, Akap9, Steap1, Dbf4, Slc25a40, Tmem243, Dmtf1, Gnai1, Gm29254, A630072M18Rik, Ptpn12, Fam185a, Ccdc146, Armc10, Fbxl13, Kmt2e, Gm43566,
Hycc1, Fastk, Agap3, ENSMUSG00000104190, Nub1, Rheb, Prkag2os1, ENSMUSG00000054116, Xrcc2, Paxip1, Dnajb6, ENSMUSG00000053121, Selenoi, Cenpa, Ost4, Cad, Fndc4, Slc4a1ap, Supt7l, Mrpl33, Uvssa, Fam53a, ENSMUSG00000097271, Slbp, ENSMUSG00000106834,
Nsd2, Nicol1, Rgs12, Dok7, Ablim2, Afap1, Grpel1, 2210406O10Rik, Bloc1s4, Gm43701, Evc, Evc2, Msx1, Nsg1, Otop1, Rab28, Tapt1, Gm42984, ENSMUSG00000105459, Sepsecs, ENSMUSG00000106808, Gm10441, Rbpj, Stim2, Lias,
Rpl9, Ugdh, Apbb2, Tmem33, Gm40314, Tec, Sgcb, Gm43799, ENSMUSG00000106735, Scfd2, Chic2, Kit, Cep135, Utp3, Dck, Adamts3, Gm9958, Ankrd17, Cxcl15, Rchy1, Thap6, G3bp2, Sdad1, Fam47e, Shroom3,
Paqr3, ENSMUSG00000089809, Hpse, Mrps18c, Helq, Gm43511, Wdfy3, ENSMUSG00000106492, Ptpn13, ENSMUSG00000088474, Klhl8, Hsd17b13, Pkd2, Thoc2l, Gbp8, Lrrc8b, Zfp326, ENSMUSG00000106554, Tgfbr3, Gm43592, Rpl5, Slc49a3, Pcgf3, Fgfrl1, Zfp1007,
Gtpbp6, Chfr, Pgam5, Mn1, Tpst2, Grk3, Sgsm1, Gm42797, Ssh1, Usp30, Git2, Gm57857, Acads, Srsf9, ENSMUSG00000094377, ENSMUSG00000096243, Gcn1, ENSMUSG00000086047, Nos1, Gm42545, Hrk, Med13l, ENSMUSG00000106991, Gm10390, Ddx54,
Rita1, Ptpn11, Gm43420, Mapkapk5, Adam1a, Gm42878, Aldh2, Gm42879, Sh2b3, Ppp1cc, Rnf34, Kdm2b, Psmd9, Mlxip, Diablo, Clip1, Gm43797, Gm42651, Pitpnm2, Snrnp35, Tmed2, Atp6v0a2, Ccdc92, Zfp664, Ncor2,
Dhx37, Gm43752, Mrps17, Sumf2, Crcp, Asl, Tpst1, Caln1, Rcc1l, B230377A18Rik, Gtf2ird1, Gm42882, Gm42885, Clip2, Eif4h, ENSMUSG00000072573, Limk1, Bud23, Dnajc30, Bcl7b, Pom121, Rhbdd2, Tmem120a, Ssc4d, Polr2j,
Orai2, Ift22, Fis1, Cldn15, Vgf, Ap1s1, Trim56, Ufsp1, Mir8116, Gm43012, Epo, Irs3, Ppp1r35, Zfp113, Gpc2, Stag3, Gm43720, ENSMUSG00000086873, Get4, Cox19, Micall2, Mafk, Tmem184a, Psmg3, Gm26938,
Kif19b, Radil, Kdelr2, Gm20635, Smurf1, Ptcd1, Cpsf4, Atp5mf, Cyp3a25, Cdk8, Rpl21, Pan3, Flt1, Katnal1, Hmgb1, ENSMUSG00000107271, Gm20488, Hsph1, B3glct, Pds5b, Casd1, Ppp1r9a, Gm26814, Pon3, Slc25a13,
Tac1, Umad1, Glcci1, Samtor, Cav2, ENSMUSG00000098767, Ing3, Wasl, Pot1a, Rbm28, Hilpda, Flnc, Atp6v1f, Tnpo3, Smkr-ps, Nrf1, Mest, Copg2, ENSMUSG00000085321, Lncpint, Plxna4, Chchd3, Slc35b4, Akr1b1, Fam180a,
Mtpn, Atp6v0a4, Zc3hav1l, Ubn2, Fmc1, Hipk2, Parp12, 4930599N23Rik, Dennd2a, Braf, Agk, Casp2, Zyx, Gm44284, Tcaf1, Gm44731, Zfp212, Zfp777, Ccdc126, Spmip4, Skap2, Gm44077, Hoxa4, Mir196b, Gm24355,
Creb5, Chn2, Mturn, Gm28402, Nod1, Mindy4, Fkbp9, Lancl2, Vopp1, Gprin3, Smarcad1, ENSMUSG00000076547, Eif2ak3, Thnsl2, Krcc1, Mir8112, Gm44130, Mrpl35, Immt, Gm44771, Polr1a, Ptcd3, Usp39, Tmem150a, Mat2a,
Particl, Retsat, Elmod3, Kcmf1, Tmsb10, Gcfc2, Gm44202, Eva1a, Mthfd2, Gm43890, Tex261, Spr, Spr-ps1, Sfxn5, Cct7, Pradc1, Tprkb, Nat8f1, Snrpg, C87436, Gm44418, Antxr1, Isy1, Copg1, H1f10,
ENSMUSG00000106591, Rpn1, Eefsec, ENSMUSG00000107561, Sec61a1, Gm44430, Mgll, ENSMUSG00000097730, Gm43999, Mcm2, Tpra1, Zxdc, Gm44002, Fbln2, Xpc, Lsm3, Slc6a6, Prickle2, Kbtbd8, ENSMUSG00000085413, Eogt, Gm44065, Gm20696, Eif4e3, 1700049E22Rik,
Trnt1, Bhlhe40, 0610040F04Rik, Lmcd1, Srgap3, Gm44081, Gm43935, Brpf1, Rpusd3, Creld1, Emc3, Fancd2, Vhl, Sec13, ENSMUSG00000108204, Zfand4, Cxcl12, Zfp637, ENSMUSG00000042087, Bms1, Zfp9, Erc1, Hdhd5, Bid, Slc6a12,
Phc1, Gm5112, Foxj2, Gm26826, Clstn3, C1rl, Atn1, Gm45234, Zfp384, Ing4, Gm44597, Tnfrsf1a, Ndufa9, ENSMUSG00000107060, Gm19065, Tead4, Itfg2, Lrp6, Lockd, Ddx47, Gprc5a, Wbp11, Art4, Pde6h, Eps8
